Organism: Homo sapiens
Source: ChEA3 tissue library, circulatory
Content: genes co-expressed with the factor in samples of this tissue

Co-expressed genes (300):
SLC25A51, ZC3HAV1L, POMK, CDS2, TBC1D24, FEM1A, TMPPE, AXL, NOCT, TTL, GAN, MTR, NOL9, IRGQ, KPNA6, SLC39A9, LEAP2, RIN2, ZBTB3, LMTK2, SLC30A7, PRELID2, WDR55, INTS3, SENP5,
MOCS3, COG8, SMU1, RP5-1025A1.2, VMA21, NHSL1, MRPS5P3, RAD52, USP17L27, USP17L28, USP17L29, USP17L30, MGA, HLA-DRB9, RP11-378N18.1, RP11-68D16.1, RP11-856M7.8, INPP5F, ZNF462, LETM1, ABL2, TMTC3, FANCF, ATP6V0A2, RP11-518K17.4,
DUX4L21, MTA2, ZNF2, ZC3HAV1, ZNF747, AC063979.1, VN1R66P, ZNF516, IGKV3-7, RP11-135M8__A.1, RP11-222O23.1, IGKV2OR22-4, NMNAT1P5, RP1-138A5.2, OR11H12, ETV6, DUX4L20, DUX4L22, DUX4L23, DUX4L24, FAM218BP, FTH1P9, OR7E140P, RP11-244C20.2, RP11-392E22.3,
TRBV6-9, ATL3, LDLRAD1, TOR1AIP2, SUMO2P2, METTL2A, FRG2HP, IBA57, RP11-401N16.2, RP11-776A13.4, PLAG1, AC005042.3, RP1-169P22.2, AC004386.3, ACTR3BP3, AF254982.2, GLUD1P9, HMGB1P25, HSFY4P, HSFY6P, KRT16P5, MEP1AP4, MTHFD2P2, OR8B6P, RP11-113D6.3,
RP11-1217F2.19, RP11-200A13.3, RP11-218D6.3, RP11-248E9.1, RP11-2L13.1, RP11-643N23.1, RP11-726G23.2, RP3-437C15.2, CNOT7, CHEK2P5, CTD-2272G21.1, IGKV2OR22-3, RP11-314A15.3, RP11-464I4.1, RP11-61D1.2, RP11-843B15.3, PDGFA, STK31, RP1-154J13.2, RP11-24B13.2, GPR157, RP11-776K3.1, TMEM64, SCAND3, AC115283.1,
DCLRE1C, RAB9AP4, YWHAEP4, DFFB, NUP43, VSIG10, FMO10P, POLR1A, CH17-38B12.4, FAM171B, SNTB2, RAP2B, DAZ2, DAZ3, MARK2P10, RP11-536C10.5, AC016907.2, ARHGAP42P3, CKBP1, OR4R3P, PHB1P14, PPATP2, RP11-229C3.4, RP11-453N3.1, RP11-768G3.1,
XXBAC-BPGBPG34I8.2, REXO1L3P, RP11-134N8.2, RP11-93K22.7, RP11-134C1.1, RP11-210L7.1, RP11-545G3.2, SLC2AXP1, BCL10, RP11-359P18.5, OR7E116P, OR10X1, RP11-474L11.3, PNPO, RP3-347M6.3, DNAJA2, ITPRIPL2, RP11-10F11.3, CEACAM22P, RP11-575N15.1, CYP2C44, TCF24, AC006548.26, AC012306.2, CDY11P,
H2AC2P, MBD3L4, OR4A1P, OR4C2P, OR7A15P, RP11-62L10.1, RP13-644M16.3, RP3-491M17.1, RP5-1128N12.2, TSPY13P, PATJ, RAPGEF4, LARP4B, RP11-629F19.1, KAT7, CTD-2369P2.10, ARL2BPP1, LCE1A, RP11-575M4.1, RP11-809F4.4, OR51E2, AC009947.2, AC079907.1, AC096553.5, CDY10P,
CDY2A, CYP3A54P, IGLVI-68, MRPL42P3, MRPS18BP1, OR4C12, RP1-276J11.3, RP11-317P15.6, RP11-338I24.1, RP11-340I6.11, RP11-356K22.1, RP11-44I10.5, RP11-536C10.11, RP13-644M16.2, RP5-901A4.5, RPP40P1, TRIM64DP, ZNF736P11Y, ZNF736P3Y, Z97634.3, CIR1P3, OR4A41P, CTBP1, WDR36, IFNL3P1,
RAB33B, RP11-521P1.1, ZDHHC8BP, AC000367.1, CACNA1E, OR9Q1, FAM110D, NMD3, FABP12P1, KB-1183D5.16, UBTFL11, GJD2, AMER3, AC013470.8, RP11-445P19.2, MYO3B, FANCD2, AARS1P1, ABC12-47043100G14.2, ABHD17AP7, AC003958.6, AC004062.2, AC004866.1, AC005040.3, AC005042.1,
AC005176.1, AC005176.3, AC005178.1, AC005626.3, AC005741.2, AC005777.3, AC005794.1, AC006070.12, AC006133.7, AC006328.1, AC006328.9, AC006335.10, AC006390.4, AC006499.9, AC007115.3, AC007322.1, AC007322.3, AC007322.5, AC007742.3, AC007967.2, AC007967.4, AC008622.1, AC008641.1, AC008984.7, AC009161.1,
LINC03052, AC009237.6, AC009477.7, AC009480.4, AC009491.1, AC009892.2, AC009947.5, AC009969.1, AC010086.5, AC010141.1, AC010141.6, AC010141.8, AC010154.2, AC010518.2, AC010518.3, AC011233.2, AC011380.1, AC012005.2, AC012075.1, AC012363.1, AC013410.2, AC013442.1, AC015818.6, AC016734.1, AC018696.4

Transcription factor: FOXK1 (forkhead box K1)
